NatC complex
Bos taurus, Gene Ontology annotations

A conserved complex that catalyzes the transfer of an acetyl group to the N-terminal residue of a protein acceptor molecule that has a Met-Ile, Met-Leu, Met-Trp, or Met-Phe N-terminus. In Saccharomyces the complex includes Mak3p, Mak10p, and Mak31p.

Identifier: GO:0031417
Synonyms: N-terminal acetyltransferase C complex
Parent terms: is a N-terminal protein acetyltransferase complex
Aspect: cellular component
Evidence codes: IBA biological aspect of ancestor; IEA electronic annotation

Genes annotated directly (3):
- NAA38 (N-alpha-acetyltransferase 38, NatC auxiliary subunit): part of, IEA
- NAA30 (N-alpha-acetyltransferase 30, NatC catalytic subunit): part of, IBA; IEA
- NAA35 (N-alpha-acetyltransferase 35, NatC auxiliary subunit): part of, IEA
